Venezuelan equine encephalitis virus (strain P676): curated Gene Ontology annotations
Source: UniProt-GOA
Evidence codes: ISS sequence or structural similarity

symbiont-mediated suppression of host toll-like receptor signaling pathway (biological process, GO:0039722)
- P36332 (Structural polyprotein): involved in, ISS

host cell Golgi apparatus (cellular component, GO:0044177)
- P36332: located in, ISS

host cell cytoplasm (cellular component, GO:0030430)
- P36328 (Polyprotein P1234): located in, ISS
- P36332: located in, ISS

host cell cytoplasmic vesicle membrane (cellular component, GO:0044162)
- P36328: located in, ISS

host cell endoplasmic reticulum (cellular component, GO:0044165)
- P36332: located in, ISS

host cell nucleus (cellular component, GO:0042025)
- P36328: located in, ISS
- P36332: located in, ISS

host cell plasma membrane (cellular component, GO:0020002)
- P36328: located in, ISS
- P36332: located in, ISS

virion membrane (cellular component, GO:0055036)
- P36332: located in, ISS

ATP hydrolysis activity (molecular function, GO:0016887)
- P36328: enables, ISS

mRNA 5'-triphosphate monophosphatase activity (molecular function, GO:0140818)
- P36328: enables, ISS

poly(A) RNA polymerase activity (molecular function, GO:1990817)
- P36328: enables, ISS

ribonucleoside triphosphate phosphatase activity (molecular function, GO:0017111)
- P36328: enables, ISS
